apodeme of rostrum-haustellum joint
Drosophila melanogaster, Alliance of Genome Resources curated wild-type expression

Apodeme that facilitates rotation of haustellum relative to the rostrum (McKellar et al., 2020). One (ventroposterior) arm is attached to the external cuticle of the rostrum, continuous with the lacinia (Grimaldi, 1994; McKellar et al., 2020). An anterior arm is continuous with the external cuticle of the haustellum (McKellar et al., 2020). A dorsal arm is free and forms the insertion site for proboscis muscle 4 (McKellar et al., 2020). This muscle is also attached to a rigid part of the rostrum, so that it rotates the apodeme and extends that haustellum as it contracts (McKellar et al., 2020).

Identifier: FBbt:00003517
Synonyms: cardio-stipital element of lacinia; maxillary apodeme; Y-shaped apodeme
Parent terms: is a adult apodeme; part of maxillary segment; part of proboscis

Genes expressed here (1):
- dsx (doublesex): (adult stage, in situ reporter) PMID:24991959
